# Positive Regulation of Cell Development (GO:0010720)

Organism: Homo sapiens
Source: Enrichr library GO Biological Process 2026
Set type: genes annotated to a Gene Ontology biological process
Resource: http://www.geneontology.org/

Genes (33):
BAD BMP4 CLEC7A CX3CR1 GPER1 GPRASP3 HOXA11 IFNG KHDC3L LIG4 LMOD3 LRP2 MME MYF5 MYF6 MYOD1 MYOG NAP1L1 NKX6-1 NUMB NUMBL OPRM1 RASSF10 RFX3 RGS14
SERPINF1 SNW1 SOX11 SPEN TGM2 TLR9 TRIM32 ZNF335
